Stooped posture
Homo sapiens, Human Phenotype Ontology gene annotations

A habitual positioning of the body with the head and upper back bent forward.

Identifier: HP:0025403
Parent terms: is a Abnormality of movement

Genes with this phenotype in their diseases (12):
- ATP13A2 (ATPase cation transporting 13A2): Kufor-Rakeb syndrome (ORPHA:306674, occasional)
- ACBD6 (acyl-CoA binding domain containing 6): neurodevelopmental disorder with progressive movement abnormalities (OMIM:620785, 29/30)
- TK2 (thymidine kinase 2): Autosomal recessive progressive external ophthalmoplegia (ORPHA:254886, occasional)
- RRM1 (ribonucleotide reductase catalytic subunit M1): Autosomal recessive progressive external ophthalmoplegia (ORPHA:254886, occasional)
- MECP2 (methyl-CpG binding protein 2): X-linked intellectual disability-psychosis-macroorchidism syndrome (ORPHA:3077, occasional)
- SLC18A2 (solute carrier family 18 member A2): brain dopamine-serotonin vesicular transport disease (OMIM:618049, 1/1)
- SYNJ1 (synaptojanin 1): early-onset Parkinson disease 20 (OMIM:615530, 2/2)
- POLG (DNA polymerase gamma, catalytic subunit): Autosomal recessive progressive external ophthalmoplegia (ORPHA:254886, occasional)
- TOP3A (DNA topoisomerase III alpha): Autosomal recessive progressive external ophthalmoplegia (ORPHA:254886, occasional)
- WARS2 (tryptophanyl tRNA synthetase 2, mitochondrial): parkinsonism-dystonia 3, childhood-onset (OMIM:619738, 1/1)
- COL12A1 (collagen type XII alpha 1 chain): Bethlem myopathy 2 (OMIM:616471, 1/1)
- TMEM106B (transmembrane protein 106B): leukodystrophy, hypomyelinating, 16 (OMIM:617964, 1/4)
